GO term: telomerase catalytic core complex
Species: Candida tropicalis MYA-3404
Database: Gene Ontology annotations
Description: The minimal catalytic core of telomerase is a ribonucleoprotein complex composed of a catalytic reverse transcriptase subunit and an RNA subunit that provides the template for telomeric DNA addition.
Identifier: GO:0000333
Parent terms: is a telomerase holoenzyme complex; is a transferase complex, transferring phosphorus-containing groups
Aspect: cellular component
Evidence codes: IEA electronic annotation

Genes annotated directly (1):
- TERT (Tertp): part of, IEA
